Cutaneous finger syndactyly
Homo sapiens, DisGeNET, all sources

UMLS: C4021254
Class: Congenital Abnormality

Score 0.1 to 0.3 (20):
- MEGF8 (multiple EGF like domains 8)
- FGFR2 (fibroblast growth factor receptor 2)
- GJA1 (gap junction protein alpha 1)
- GLI3 (GLI family zinc finger 3)
- HOXD13 (homeobox D13)
- IRF6 (interferon regulatory factor 6)
- LRP4 (LDL receptor related protein 4)
- ORC1 (origin recognition complex subunit 1)
- PAX3 (paired box 3)
- NECTIN1 (nectin cell adhesion molecule 1)
- SMO (smoothened, frizzled class receptor)
- DCHS1 (dachsous cadherin-related 1)
- NOG (noggin)
- CHSY1 (chondroitin sulfate synthase 1)
- LEMD3 (LEM domain containing 3)
- PIEZO2 (piezo type mechanosensitive ion channel component 2)
- FAT4 (FAT atypical cadherin 4)
- FRAS1 (Fraser extracellular matrix complex subunit 1)
- NECTIN4 (nectin cell adhesion molecule 4)
- CCBE1 (collagen and calcium binding EGF domains 1)
